Organism: Homo sapiens
Source: Enrichr library GO Cellular Component 2026
Set type: genes annotated to a Gene Ontology cellular component
Resource: http://www.geneontology.org/

Genes (9):
- ATP2B2 (ATPase plasma membrane Ca2+ transporting 2)
- DAGLA (diacylglycerol lipase alpha)
- GPER1 (G protein-coupled estrogen receptor 1)
- GRIA1 (glutamate ionotropic receptor AMPA type subunit 1)
- ICAM5 (intercellular adhesion molecule 5)
- SHISA6 (shisa family member 6)
- SHISA7 (shisa family member 7)
- SHISA8 (shisa family member 8)
- SHISA9 (shisa family member 9)

Gene list: Dendritic Spine Membrane (GO:0032591)
